# PMC3145766-pone.0022856.s007.xlsx-Down-reg-overrep-bp-BINGO-Unnamed 78

Organism: Homo sapiens
Source: Enrichr library Rummagene signatures
Set type: gene sets mined from supplementary tables of open-access papers
Resource: https://rummagene.com/

Labelled down (10):
- CHAF1A (chromatin assembly factor 1 subunit A)
- DMKN (dermokine)
- EPSTI1 (epithelial stromal interaction 1)
- FXR1 (FMR1 autosomal homolog 1)
- LPAR4 (lysophosphatidic acid receptor 4)
- MRPL3 (mitochondrial ribosomal protein L3)
- MYH10 (myosin heavy chain 10)
- PIM2 (Pim-2 proto-oncogene, serine/threonine kinase)
- PRPS2 (phosphoribosyl pyrophosphate synthetase 2)
- SIRT5 (sirtuin 5)

Study: PMC3145766
